GGGCACA
Gallus gallus, miEAA, miRBase Seed family mature

microRNAs (2):
- gga-miR-6672-3p
- gga-miR-12218-5p
